Organism: Drosophila melanogaster
Source: FlyEnrichr library GO Biological Process GeneRIF Predicted zscore
Set type: genes predicted for the term from their co-expression with genes already linked to it

Genes (29):
- east (enhanced adult sensory threshold)
- Set8 (SET domain containing 8)
- chm (chameau)
- rig (rigor mortis)
- E(bx) (Enhancer of bithorax)
- ADD1 (ADD domain-containing protein 1)
- mu2 (mutator 2)
- fs(1)h (female sterile (1) homeotic)
- Blm (Bloom syndrome helicase)
- asp (abnormal spindle)
- mnb (minibrain)
- elg1 (enhanced level of genomic instability 1)
- Mgtor (Megator)
- Girdin (girdin)
- skd (skuld)
- Ino80 (INO80 complex subunit)
- nej (nejire)
- mus101 (mutagen-sensitive 101)
- Nup153 (Nucleoporin 153kD)
- H (Hairless)
- Acf (ATP-dependent chromatin assembly factor large subunit)
- slpr (slipper)
- hang (hangover)
- CycE (Cyclin E)
- msl-1 (male-specific lethal 1)
- nito (spenito)
- zld (zelda)
- chif (chiffon)
- Cenp-C (Centromeric protein-C)

Gene set: regulation of juvenile hormone biosynthetic process (GO:0007557)
